Relations of Homo sapiens TXK in curated interaction databases, through Pathway Commons

TXK interacts with AARSD1 (BioGRID) [PMID 33961781]; CBY2 (IntAct/BioGRID) [PMID 32296183]; CCDC33 (BioGRID) [PMID 32296183]; CCR5 (HPRD) [PMID 11859127]; CHMP4B (BioGRID) [PMID 31586073]; CLNK (IntAct/BioGRID) [PMID 25814554]; CMKLR2 (IntAct) [PMID 31585087]; CRK (IntAct/BioGRID) [PMID 32296183]; CTLA4 (HPRD) [PMID 9813138]; DOK2 (IntAct/BioGRID) [PMID 32296183]; DUSP6 (IntAct/BioGRID) [PMID 32296183]; EFHC2 (IntAct/BioGRID) [PMID 32296183]; EGFR (BioGRID) [PMID 22973453]; ERBB2 (IntAct/BioGRID) [PMID 16273093, 22973453]; ERBB3 (IntAct/BioGRID) [PMID 16273093, 22973453]; ERBB4 (BioGRID) [PMID 22973453]; FANCA (IntAct) [PMID 31585087]; FYN (HPRD) [PMID 11353545]; GNB1 (IntAct) [PMID 31585087]; GRB10 (IntAct/BioGRID) [PMID 32296183]; GRB2 (IntAct/BioGRID) [PMID 32296183]; GUCY2C (IntAct) [PMID 31585087]; HOMEZ (BioGRID) [PMID 32296183]; HSP90AB4P (BioGRID) [PMID 33961781]; HSPD1 (IntAct) [PMID 31585087].
TXK interacts with IKZF1 (IntAct/BioGRID) [PMID 32296183]; IKZF4 (IntAct/BioGRID) [PMID 32296183]; JRK (IntAct/BioGRID) [PMID 32296183]; KIT (IntAct/BioGRID) [PMID 24728074]; LCP2 (HPRD) [PMID 8702662]; LIFR (IntAct) [PMID 31585087]; MET (IntAct/BioGRID) [PMID 24728074]; NCK2 (IntAct/BioGRID) [PMID 32296183]; NELFCD (HPRD) [PMID 14684750]; PIK3R1 (IntAct/BioGRID) [PMID 32296183]; PRDM14 (IntAct/BioGRID) [PMID 32296183]; PTGES3L-AARSD1 (BioGRID) [PMID 33961781]; RBAK (IntAct/BioGRID) [PMID 32296183]; RPL31 (IntAct) [PMID 31585087]; SH2D2A (HPRD) [PMID 10587356]; SOCS3 (IntAct/BioGRID) [PMID 32296183]; SOCS6 (IntAct/BioGRID) [PMID 32296183]; SRC (HPRD) [PMID 11353545]; STAP2 (IntAct/BioGRID) [PMID 32296183]; TNS4 (IntAct/BioGRID) [PMID 32296183]; UBASH3B (BioGRID) [PMID 33961781]; YTHDC1 (HPRD) [PMID 15175272]; ZNF587 (IntAct/BioGRID) [PMID 32296183]; ZNF792 (IntAct/BioGRID) [PMID 32296183]; ZNF835 (IntAct/BioGRID) [PMID 32296183].